# MP_ABNORMAL_SOLEUS_MORPHOLOGY

Organism: Mus musculus
Source: MSigDB 2026.2.Mm, Mammalian Phenotype Ontology

any structural anomaly of the superficial flat broad muscle of the calf that is responsible for plantar flexion of the foot

Members (26):
Gas7, Apobec2, Itga7, Cmya5, Sacs, Stim1, Flnc, Large1, Ifrd1, Selenon, Ppargc1a, Ryr1, Ky, Capn3, Myof, Ttn, Lmna, Sgca, Tars3, Des, Foxj3, Kbtbd13, Nfatc3, Mb, Zfp106,
Col13a1

Exact source: MP:0003081
